# ganglion mother cell fate determination

Organism: Mus musculus
Source: Gene Ontology annotations
Aspect: biological process
Evidence codes: IMP mutant phenotype

The cell fate determination process in which a cell becomes capable of differentiating autonomously into a ganglion mother cell regardless of its environment; upon determination, the cell fate cannot be reversed.

Genes annotated directly (1):
- Ntf5 (neurotrophin 5): acts upstream of or within, IMP PMID:10681461

Identifier: GO:0007402
Parent terms: is a cell fate determination
